Transcription factor: ZNF264 (zinc finger protein 264) (part 2 of 2)
Species: Homo sapiens
Database: TFLink, small- and large-scale evidence

Targets, continued:
CYB561A3, FTSJ3, NUP214, UTP11, KDM5A, TSC2, UBE2L3, SPOP, PHC1, SKA3, GSDME, DALRD3, APELA, DIPK1B, SOX12, GPR108, PHIP, UBE2D3, RPS13, CAP1, GSTCD, ELAVL3, PRDM5, UPP1, GPR161,
PDZD7, NDUFA2, NLGN1, KLHL27, PIP5K1C, LGR5, SLC25A16, SLC41A2, PTPRF, CNGA1, CLEC2D, RFC3, RANBP3L, ELMOD2, ZNF829, STRA6, C5AR2, VPS45, PILRA, MPI, POMT2, RAB25, SRSF11, KCTD10, PRMT7,
ZNF565, PXDC1, BCORL1, TSPAN31, NME1, ORMDL1, PEX39, CACNB4, DGLUCY, IFI16, MEGF6, C12orf43, SPSB4, EHD4, MRPL48, TMEM116, CDK11A, PYCR2, THAP1, UBALD2, XPA, ACAT2, CYTH1, TMEM35B, TP53INP2,
DNAJB4, CNKSR3, MS4A6A, TUBE1, LUZP4, PIK3R2, PSMB7, MYMK, AASDHPPT, UROD, VDAC3, HDLBP, BLTP2, RPS20, ZNF263, PLS3, KDM1A, RTRAF, PLEKHA6, HYCC1, IP6K1, DNAJC7, TRIM16L, HECW1, PDE1B,
TMX2, SENP1, STAM2, CNTROB, KCNJ6, MRPS30, ARK2C, OMA1, RAD51AP1, LDHB, MROH2B, CEP44, CBFA2T2, KRABD1, CFAP418, SPTBN4, TUBG1, VSIG1, ENC1, SETDB2, CDYL, UBL3, SIX4, MTA1, MBD1,
COG6, WRAP53, EFCAB11, TEAD2, SOX6, SPDL1, NBEA, STK10, ZBTB40, LMTK1, SLC33A1, RGS4, HSF2BP, RPS6KA1, RYR1, LSM1, H2BC12, AHI1, PPT1, CD276, CENPH, GALC, PTBP2, WDR43, DELE1,
MICALL2, SIRAL2, USP30, FRYL, INTS8, TMF1, EVC, GATA2, DNAH8, MAPK11, GALNT7, P4HB, DCTN2, ENDOU, AK7, DDX50, PER2, ENOX2, BNC2, SEC22B, UBL5, OXNAD1, MED13L, SSH3, OPHN1,
ZMYM4, TM7SF3, DPF1, GPT2, GLMN, SREBF1, AJUBA, PACSIN2, BCAM, IFT122, FAM227B, ANKRD10, PROSER1, TMEM65, PHF5A, SPATA24, MIF, AAGAB, MPND, LINC03042, REEP5, SPRED2, RINT1, MFAP3, TRAPPC2,
DCTN4, DMAP1, MGAT4B, BCAP29, CRBN, CCNT2, AGK, SNORC, YJU2, ATP6V1G3, MTFP1, DEDD2, RGS22, ZNF33B, UBE2E2, PDLIM3, GAREM1, TMEM247, WFS1, NFKBID, IGHV1-45, RPAP3, RABEP2, SLC48A1, ZNF567,
SQSTM1, UCHL5, CNN3, OARD1, TMEM176B, MMADHC, TIMM44, ATP6V0E2, EMILIN2, SERHL2, RPS18, RRAGB, MICOS10, SLC11A2, SLC17A2, DNPEP, KCNJ15, WRN, SLC35B4, EIF6, RNPEPL1, DMKN, NGRN, POLR2E, NAV2,
NAPEPLD, ZMYND12, CKAP4, DYNC1I1, MSR1, DPP3, DCAF7, ZNF224, NT5C1B, BANP, SACK1D, COX7B, WNK1, CENPP, RPLP2, TUBGCP6, PTCH1, ADAM15, STX7, ABCA7, AVPI1, RHOF, ANKS3, KYAT1, TNNT1,
CELA3B, CD164, BET1L, RAB26, FANK1, DAPK1, SCO2, RUNX1T1, CD226, MFSD12, HCFC2, VAPA, ANKRD34A, PRRT1, NCOR2, TRIP10, EIF3F, PCGF3, DUSP16, TUBGCP3, CCL13, DOCK7, POLR2I, CPEB2, NTSR1,
KIF3B, IRF2BP2, CFAP161, IL1R1, IMMP2L, PENK, ZNF3, HEATR1, TPPP2, TLCD4, MFF, MME, TNK2, NDUFS5, EIF5B, FAM161B, FOXP2, SLC7A8, GFI1B, COA7, IST1, WDPCP, ZNF675, LTBP4, TMEM242,
PTPRK, POP7, PKM, SLC13A1, NCK2, SYNE2, RBPMS, PPT2, GDF15, PPP6R2, SEC23A, PTCD3, SLC6A14, CLMN, POU2F2, PACC1, ILRUN, RNF10, ODAD4, MET, SLC25A21, KHDC4, TXNRD1, CIDEB, OSBP2,
ARID3B, LMBR1L, CFAP46, P3H4, SLFN12, MTRES1, FMNL1, TRIOBP, GOLPH3L, HDAC2, TSR1, INTS14, TARDBP, CTH, SRBD1, BARD1, MDH2, STT3B, SLC25A53, MYLK4, ITPR1, TMEM131, TCF25, GPRC5C, PDZRN3,
INTS7, CALCR, TBC1D16, PPP5D1P, GOLGA2, KRTAP21-1, MEST, XRCC2, KANTR, RAD1, FAXDC2, SIRPD, GALNT10, ZNF155, EIF5A2, TNFRSF1B, SLC49A4, MAN2A2, BRAP, PGBD3, PIK3CD, RS1, HS2ST1, PPFIBP1, MAGOH,
PRDM15, RNASEK-C17orf49, EIF2B2, TDRD7, NNAT, PLEKHH2, PSG2, CCNT1, LAMTOR5, TIMM10, UNC45A, SPTB, TMEM41B, COPZ1, SLC37A1, KRTCAP2, MED7, PPP4R3A, STRADB, CLPX, ASB4, CEP85, LONRF1, ZNF777, SNRPF,
CKAP2, ELAC2, C5orf24, FXYD5, FBXO9, LIG1, FOXO3, ITGAV, MVK, OGT, RPAIN, GPATCH2L, TCF20, PMM2, ZNF566, GSTK1, NAT9, SNAI1, ZFP64, PNRC2, KLK4, CCT7, SHCBP1, ZNF701, TRIM29,
LYRM7, CFAP61, REEP3, MTRNR2L1, MCMBP, PSMB1, SNX3, SMAD6, KDM6A, F9, TYK2, NME2, XRCC6, EP400P1, MAP1S, SENP6, ACP5, PLAUR, CDC42SE1, CSPP1, GPBP1, LMNA, MAP2K5, ADARB1, WBP2,
NCSTN, NELFB, MRPL54, DDR1, N4BP3, PEAK1, KRTAP10-4, NDRG2, BCL11B, COL9A1, CRIM1, ACOX1, CACYBP, SLC6A17, WDR7, ZCCHC24, CRTC3, RASGRP4, BMPR1B, CDC23, MPG, KAT5, DYRK4, MLIP, FOXA2,
PALLD, FAM133B, TPBG, TPRA1, ACTG1, CA12, PDCD5, PSMG1, FAM135A, CCDC82, RAC2, CYB5R4, NMT1, NAT10, CKB, LRP6, ISY1, BORCS5, RNF41, PSD3, PDZD2, BAIAP2L1, CREBL2, RNASEH2B, ZNF793,
DGKH, MBLAC2, ZNF611, CDS1, MTHFD2, COLQ, TMEM123, COX5A, SPAG9, SMAD4, ZNF697, NLRP1, RECQL5, OSBPL10, PLEKHG1, KIF5C, KDM5B, VPS25, ATP6V0B, AFDN, TUBA8, NEDD1, CALM2, RTKN, GLIS3,
CNDP2, TNFRSF1A, GPR85, PABPN1, SPATS2L, PPP2R5B, MAPK8, AFF3, ACSL1, NINJ1, NKAIN2, ARRB2, CDAN1, NF1, MRPS15, RCAN1, RPS27A, CBX2, RPL7L1, TMEM138, NIPAL1, SEPTIN8, EMP3, ERLIN2, CIRBP,
ULBP3, MYBPHL, WTIP, FREM1, KANSL1L, TPM3, DNAJC3, CLEC12A, MACROD2, ZC3H7A, CIMIP4, KANSL3, ZCCHC4, TRAPPC11, SERPINA5, IFI44, KAAG1, RPS3A, UBE2Z, NAV3, UCK1, PRR3, PARVB, PITPNC1, NPHP4,
PEX6, SMG1, USP10, ZFAND3, RAC3, SLC2A4RG, FOXC1, CSNK1A1, BRIP1, SLK, CEP135, GGA1, MYH3, GRWD1, ITGAL, DHRS13, NDFIP1, PWWP3A, ABCC1, CTSK, TMCC1, TMSB15A, OR13A1, MPP2, SNPH,
MMP2, ZNF671, CHST15, ZFC3H1, SENP8, STX17, CETN2, ORC2, GGNBP2, PROSER3, TTLL12, TTLL6, SHE, PIERCE1, FGFR1OP2, ZNF331, PRRG2, KIF9, S100A10, EYA4, ACSF2, HMBOX1, SPOCD1, ARHGAP10, ZNF540,
DENND4C, NIPSNAP2, ZNF45, C12orf56, PATL1, ERICH3, KLK1, FKBP8, LRRK2, THYN1, H2BC5, REX1BD, TM4SF19, SNX17, DPH2, ESR1, BPHL, USPL1, RO60, WDR48, AK4, EHF, ACADS, VRK1, ZNF426,
PDE2A, PCNT, SEPTIN9, SPPL3, CHEK1, EIF4EBP1, REEP2, SMIM19, TIAM1, KDM7A, SND1, SLC35B1, BIRC5, SLC38A12, SEPTIN6, MBD6, HOXC6, RSL24D1, BPGM, CARM1, GRAMD1B, CLEC1A, NAALADL2, TCF12, KCNA1,
RIC8B, WDR11, NDUFB5, FBXL12, ARID1B, DDB2, MICOS13, MN1, TTI1, FARP2, ACACA, POU2F1, KDM4C, OTOG, HDAC5, STXBP3, COP1, SENP5, CLCN2, MNX1, PTK2, DTWD1, EEA1, KDM2A, PPM1K,
TEFM, YIPF6, SDHC, SMYD3, DPM3, ZNF689, ZNF358, MYO9A, STK32C, TERF2, TLX3, L3HYPDH, HECTD3, AWAT2, STX4, ETV4, CDC123, IPO8, NOL12, ENDOV, ERO1B, CAMK1D, ZNF354B, COPS5, COMMD2,
RGS20, PPIL6, CC2D2B, TACO1, PRPH, LTBP3, TBC1D1, MPPED2, NOXA1, CXCL3, PPARGC1B, GFRA2, GFI1, MRPL30, ZNF516, CIMIP6, SIPA1L3, PSMC5, RTN1, BST1, FBLN5, PHB1, CYFIP2, N4BP2L2, MAGED2,
PRMT2, NXF3, KAT2B, HMG20B, DHCR24, MIR9-1HG, NUP58, PRDX2, METTL17, BNIP1, ZNF326, FAM151B, MAD1L1, RNPEP, SPCS2, S100A2, OR5K1, GUK1, SSB, TMC7, CDADC1, CHD5, RABGEF1, FAAH, MRPL28,
ZNF335, ATP6V1G2-DDX39B, RHOB, UBAP1, ATXN1, NME6, AFTPH, THRB, GALNTL5, UBOX5, ARMC3, CBFA2T3, MTRF1, TMLHE, LCA5L, ATP1A1, NDUFB2, ABHD17B, LCLAT1, TRMT1, CFAP298-TCP10L, STX3, SAFB2, ZFP37, EVL,
TRIM46, TIMM23B, PRKAB1, TNRC6C, PDCD4, MYL11, GLT8D2, ANKRD13A, GARNL3, LSR, TMEM101, RALGAPB, ZFPM2, HSP90AB1, GIT2, MRPL16, ZNF329, FLOT1, CTC1, FAM13B, ACLY, ARHGDIB, EEF1AKMT3, ABRACL, TMEM117,
SCRN3, EFCAB6, PSMC4, STAM, DDX41, KDSR, CA9, IRX6, ATP8B2, CNRIP1, TKFC, OTUD6A, LYRM2, SNX14, MYOM1, TEX9, SLC75A1, ZNF772, PLPBP, ZFX, STIM1, COX6C, GCFC2, EIF4E, EGLN2,
ARMC7, SOCS4, EXD2, SMIM43, DPP9, SLC44A1, SGCZ, NAMPT, ME2, MYO10, RGS14, HOXC11, TIGD4, SFI1, DLG1, CCAR2, TOP3A, NEXN, DDX51, TMEM68, UBA2, HDAC8, ADAMTS19, PCSK7, APLP1,
C1orf74, DSEL, NR4A1, IGLV4-69, STAMBPL1, COL2A1, CLASP2, ATF7IP, NAXE, HSPD1, RPE, KCNAB1, RNF220, PI4KA, IFNGR2, LRRC36, NCAM1, LRRC23, PIGP, SNX11, MTIF2, PSMB9, FGL1, CASC3, MRPL4,
SIRT5, TRIM3, BCKDK, KY, RAB22A, TTLL9, CCT8, ZNF76, HNRNPAB, CD28, KPTN, DPEP1, NOL8, TUBA4A, HILPDA, CACNG7, FCGRT, HBS1L, BFSP1, FST, ZNF385B, DUSP4, CNTNAP1, PTCD2, TRIM4,
GNAS, CELF2, PSME3, DHX29, SIX1, USP32, ZFHX2, EPHX1, LSM12, FAM182B, ERC2, IP6K2, TIGD7, TLE5, PLEKHG5, MEI1, DAB1, PTGR3, SYBU, AKIRIN1, SMCO2, WSCD2, FAM8A1, AGGF1, BLOC1S1,
AKT2, MPC1, WDR90, HEATR5A, ABL1, ADSS1, GTF2B, ESPL1, ALG10, FABP5, PARP3, NADK2, CFAP20DC, DCAF17, TTF2, ACAD11, PIGM, MOSMO, SETD5, CENPK, ZNF585B, DR1, TTC39A, TAF15, HCST,
FNBP4, PGAP3, ZNF280D, MSC, CHCHD6, RAB27B, YWHAH, ZNF146, CYP2E1, LDHA, ZFP90, BBC3, KIDINS220, UBE2I, FERRY3, RNF19B, BCL2L11, SPPL2C, KDM2B, RPL36, FAM180A, PTPN3, PRRT2, HAL, ACP6,
NUP133, DENND10, LYPD5, NUB1, SLC38A4, TRMT11, SNRNP70, IGF1R, CASKIN1, RBM8A, NANP, CC2D2A, ADAMTS8, CCDC106, STRBP, STEAP2, ZIC2, SMCR8, FBXO15, SCAF8, APEH, HECTD1, NOP56, SCNM1, LECT2,
ADAMTS3, TAOK3, B3GALNT1, SEC31A, NUP88, GHRL, FHIP2A, SPOCK1, DUS1L, CRLF3, ITGB2, YY1AP1, LEFTY2, ZNF100, SERINC5, KATNIP, ZFP36L1, SLC12A2, NDUFA9, NRXN3, IL6ST, APOO, FGF1, B4GALT6, SPTSSB,
NAALADL1, KIN, ATP5ME, TRAV5, IMPA2, C1orf159, LIMCH1, MCC, CPM, EFEMP1, SPHK2, SDE2, PAFAH1B3, ZBTB7A, SEC62, SMAD7, NCOA1, SOD2, SMC5, ADRM1, ADAM9, FBRS, TMEM186, ABAT, DUSP22,
EBNA1BP2, BAIAP2, CALB2, MTCH1, ZDHHC16, PPP1R35, GGT6, KLHDC8A, GIT1, GLI3, SULF2, RERG, PPP1R12A, TXNRD2, MICAL3, CACNB2, MPZ, KRT28, CDKN2C, INTS10, METTL25, ACTA2, MZT2A, STARD6, FAM174B,
PYM1, OGFR, BNIPL, EMX2, EFNA3, GAS7, SMPD2, CD300LF, PAXBP1, PIK3R6, PTGER2, PEX5, CTSB, EPB42, MRPL38, ATG2A, COL1A1, DCUN1D5, ZNF546, C1QTNF2, GET4, HSD11B1L, MTSS1, ZNF606, GNB1,
NHLRC3, CRK, STX16, CNOT4, PMCH, DCUN1D4, PCNX4, GPR107, PCDHB10, STYK1, ST7, MYO16, LGI4, ENTR1, ADAMTS9, XPO7, CEP295, MICOS10-NBL1, SGTA, EIF4G3, LPIN1, GDF3, RPL3, FBXO5, RPS2,
TARS2, KCNN3, GPR17, NTRK1, COA6, CCHCR1, TRAPPC10, IVD, ZNRF1, TRIM62, BCL7C, GNPTG, PLCB4, ADGRD1, ARID4B, ASB14, TSHZ2, METAP2, MRNIP, PRRG3, NMRK2, HELZ, TP53I11, GNL2, ARL2BP,
MOB3C, C15orf61, MAGI3, BUD23, MYOCD, NAALAD2, RPP40, GUSB, ERAL1, PATZ1, TMPO, POC5, CPN1, TSTD3P, COL25A1, ITSN1, CRYGB, RHOT1, SEC14L1, TRAPPC4, HR, CCDC181, DNM1L, COL13A1, CCDC77,
DIS3L2, TMEM131L, TIMM9, PLCXD1, KYAT3, PKP3, PAQR5, THY1, BHLHA15, IFIH1, SEMA3A, ZNF345, CSNK1A1L, PGBD1, DOCK11, TAS2R8, CENPV, METTL18, THG1L, ARL6IP4, MUC4, PGAP1, ASIC1, KCNH2, UNC119,
CDC73, XRRA1, EMC3, PPP1R11, CADPS, SUN1, ARPC4, CHSY1, MYO6, DYM, CHRNA3, ENPP1, SGSH, BCAR3, LRRC42, MTOR, NQO2, DNAAF3, SBF1, UBR5, PGR, HRNR, LIX1L, GAB2, CYP46A1,
MIA3, NPLOC4, LITAF, PTBP1, C6orf118, KCNAB2, PIR, RAD17, MTRR, MAP7, PIK3CB, GGH, DHRS3, GPCPD1, HEY2, NR3C2, TICAM2, XPO6, NMRK1, RBBP9, AGPAT3, RPL17-C18orf32, GPM6A, FTCDNL1, BABAM2,
CD247, DDHD1, DSTYK, DNAH3, NUP37, RNF14, THTPA, LONRF3, UBE2D2, TIA1, RPS28, PCNX3, HSPB6, C1S, GABRQ, MRPL1, MAGI1, NME4, PNKP, BBX, FIS1, NDUFS7, LTAP1, VWA7, TRA2A,
RELCH, PTK2B, UBP1, SRRM1, NUDT12, PRRX1, DNA2, TIPE2, HNRNPD, CACNA2D1, CFAP107, CLASRP, FEM1C, OLFML3, SLC39A10, ZNF112, ADORA1, RNF34, GNAI2, BCAS2, LARS1, EGR4, TMEM132E, SRP54, LOX,
ANKLE2, AKAP8, KLC4, HSD17B4, MED12, PGM5, HACD3, GANC, DNAJC1, ZNF324B, PSENEN, BUD13, AK6, CMTR1, TNRC6A, CLP1, EPHA10, NUP42, RREB1, CXCL8, MRPS25, TMPPE, KBTBD7, MLF2, URI1,
FYN, CCL17, MFSD11, CCDC121, UTS2B, LAMTOR4, LBR, APOL2, PCYT1A, NUP160, IL9, MRPS10, PTPRZ1, EMC7, LSM14B, DET1, PTPRC, AMACR, HOXA3, DARS2, SLCO4C1, RPS14, TTC7A, CHD6, MAP3K12,
GNB2, SF1, PRSS35, CAMSAP3, ULBP1, RPS3, TSC22D3, ARHGAP32, ACADVL, MCM9, RBM39, APLF, PRICKLE1, PUM1, GMEB1, DRC8, RABIF, RPL24, SLC24A4, FMNL3, TPT1, ADGRG6, CNGB1, USP6NL, UMPS,
ETFBKMT, HMGB1, AP1B1, BLOC1S5-TXNDC5, RBMXL1, LRCH3, SYT6, EXD3, MAN2A1, IQCK, OTOA, ANKRD27, SLC22A15, WBP1L, HMOX2, TAP1, MKS1, POM121L2, HIPK1, IL5RA, NOSIP, PNPLA7, PSMC3IP, SLC22A4, GRHPR,
TIGD1, PSMA3, ARID5B, SAR1B, C8orf48, PRKRIP1, PICK1, CIMAP1C, CTSG, SETD1A, SCN1B, MAST2, RIPOR1, CAPN7, BLOC1S5, RPL15, AGTPBP1, CUEDC1, PGBD4, EID2, FHAD1, RARS2, RBM25, OR5D14, FARP1,
GSE1, VPS11, POU6F2, NRDC, BRIX1, METTL8, SYVN1, KCTD19, SLC25A5, MRPL24, SLC23A1, MRPL57, SCN1A, TRANK1, ZBTB6, PRPF3, SKI, AHR, ZNF704, FMN2, VPS13D, ALKBH2, LRPPRC, RAB44, AHSA1,
MYH10, KRT36, CALM3, CHST11, COL14A1, NME7, RAPGEF2, ZNF420, RER1, BMI1, PCCA, PSEN1, EFCAB10, WDR74, RMND5B, ZNF423, CCDC170, TMEM109, BEX5, PLK1, ERV3-1, UTRN, HMGA2, UQCC6, STK33,
AARS2, TRAJ52, IER3, SCEL, RASAL2, GOSR2, CAV1, ZWILCH, SH3YL1, TSNAX-DISC1, OR52L1, ELP2, RTN4R, IGHV2-5, LDLRAP1, ANAPC7, ARHGAP27, PADI1, CAMLG, ALG11, RSBN1L, SLC18B1, COQ5, ANGPTL6, EIF3E,
MRGPRX3, IPCEF1, TMEM222, HP1BP3, KERA, KIF3C, RORC, IRF9, MLEC, MRPL17, USP14, TLE2, IGFLR1, CNNM2, FMO5, NREP, SLC12A5, ZDHHC6, SRM, GRIN2A, SWI5, KIF15, CAST, CAPNS2, COQ3,
ZC3HAV1, MCEE, CHAD, FCGR3A, VPS13A, OSGEP, RRM2, CYP27B1, PAPOLA, ANO3, AP2M1, PISD, BECN1, CALM1, PRORP, CAB39L, GIN1, RPS19, SLC25A1, CCDC39, GABPA, NRDE2, ABR, C10orf53, UCKL1,
SYT3, EPC1, CHCHD10, SUPT6H, OSMR, PRSS23, ZNF284, PITX3, ESAM, ACSS2, ALDH5A1, FUS, CDK2AP1, AP4M1, GLIPR1L1, CMTM7, TGFBR2, PHACTR3, TUFT1, FAF2, KLRF1, SFSWAP, SNX24, RPL4, HACL2,
RAB34, SCG2, TLE3, DDHD2, EIF3L, SDF2, NPR1, SENP7, SFXN2, ALDH8A1, PPIH, ANKRD13B, LINC03040, EPOP, MAPKBP1, STUB1, HMGN1, ZSCAN20, TDP1, PGK1, MSN, TBC1D15, RGS5, CDKAL1, SP140L,
WDR41, CEBPA, GNL1, CFAP57, BTN2A1, HDAC11, ALDH1A2, KLHL42, H3C1, RILPL1, CPLANE1, MAP3K7CL, LRRC45, ELMO1, ZMYM5, ZGRF1, TAOK2, DDX59, FGF9, MRM3, FASTK, ADAP2, IGF2R, ZNF575, RMND1,
PRPF8, TCAIM, PLEKHA8, SLC30A7, PDE6D, HIBADH, GPNMB, APBA3, ING2, CACNG2, ST3GAL2, PRKAG2, VPS35L, KLHL18, CNIH4, GATA6, CSTF2, SF3B1, NPR3, BTF3, HUNK, CCNYL1, APBB2, PRND, CDK5RAP1,
ACBD3, ATP6V1C2, HS1BP3, RIBC1, UBAC2, FAM81A, ZNHIT1, CALCOCO1, CUTA, ERCC1, DHTKD1, CD24, USP48, CCND3, SH2D5, FEM1B, TLK2, HNRNPLL, NTMT1, FAM219B, C1D, LINGO1, ADHFE1, MYO9B, HDAC7,
KCNIP1, AKR1E2, BRD2, PITPNA, SMAD5, SPACA1, SMAD3, MTUS1, CYSTM1, POC1B, DAND5, AIM2, ZDHHC12, IQGAP1, ZNF627, TCF4, SCN7A, OSTF1, POLR2H, ATP6AP1, MCUB, CATSPERG, NT5C, MARVELD3, NSUN2,
DZIP1, MLLT6, SPIN2B, TRMU, GDNF, C2orf80, ITGB3, NAT1, MROH1, EXTL2, RDX, NELFA, ZNF18, ZNF225, RASSF4, KLHL14, MKRN3, RASIP1, KCNJ5-AS1, FANCG, ADAT2, HSDL2, ANKAR, SLC43A1, SPAG7,
COL10A1, INTS2, LRBA, SLC45A4, ITPRID2, MYO19, PLXNB2, PFDN2, GOSR1, FYTTD1, IQCN, PBX1, RFX2, PEMT, SS18L2, INHBE, LAMC1, ADCYAP1, ANP32E, DNAI3, CABIN1, SFT2D2, GCAT, ZNF605, EFNA1,
SERBP1, ZNF322, ZC3H11D, TIAM2, HSD17B2, ST6GALNAC3, KHSRP, SLC40A1, NDUFS3, RPS17, MFAP1, TGFBR1, DCAF5, NDUFB10, COPS7A, LUC7L3, GABRA1, CALHM2, RBM12, REXO4, C11orf24, DSC3, FAM193B, ABCA5, DHRS9,
CCDC142, NYAP2, ILF3, TARS3, UBL7, ERI1, PEX12, CMTM3, RGL2, IDI1, RAD51B, DSN1, MRPS24, RHOBTB1, BOLA1, ZDHHC9, PLD3, CCNE2, PNLIPRP1, SLX9, MAP3K5, XPC, TYRO3, DRC9, DENR,
NSG2, RAB3GAP2, SPIDR, DMAC2L, RAB30, CASP2, DDB1, CEP104, HMG20A, CENPI, GUCD1, UBAP2L, LYPD3, CSTPP1, DCLRE1A, SLC7A10, RPS6KB2, MTFR1L, SCAF11, AAK1, HBQ1, SRFBP1, MED13, PIDD1, ZEB2,
LIFR, ZKSCAN2, ANKRD54, TRIB1, RNF5, PSMA2, TMEM9, BABAM1, ZNF814, RILPL2, SYCE1L, TMSB15B, PRR14, HMGN5, PAPOLG, ASS1, COPS8, RNGTT, RAB4A, B4GALT3, CHD1, KIFC1, ALG10B, CHCT1, IGBP1,
CLEC6A, VEGFA, KCTD15, CASP3, GALR1, IFT46, PUDP, AKNAD1, ACKR2, LMBR1, KRTAP21-3, CMSS1, RHEX, ACAA2, SYNPO2, SYCE2, INTS6, DCLRE1C, PSMC1, SLC38A8, NDUFB3, SLC25A19, SEMA6A, GTF2H4, CRTAP,
USP54, ZBTB18, CSF1, GTF3C5, ETF1, C5AR1, KIF2A, ZFYVE21, UIMC1, ATP5MF, RCC1L, HNRNPR, ITGA3, DLGAP4, TAF4, HOXC12, SYNRG, MLX, ADSS2, MPHOSPH10, MOCS1, ADCY9, PHC2, PNLDC1, FOXD1,
RAB5C, NSD3, ENPP5, ST13, CCDC59, RAB4B, TMEM50B, ZBTB17, LPAR1, PROKR1, SARS2, UBE3C, ATL3, PCBP2, NOTCH1, PTCRA, SPRTN, MAP2K4, NABP2, ZNF181, GDAP1L1, SLC35E1, NDUFA11, SPRY1, UNC13D,
DESI1, CFAP206, HEXIM2, TMEM192, SRSF10, KDM8, SGK1, ZNF232, TBL1XR1, RPAP1, IFT27, SNRNP35, ELL3, CRAT, LMBRD1, LNX1, DDX20, CAAP1, ANKRD44, GPC3, ARAP1, VANGL1, YWHAZ, SLCO2A1, ARFGEF3,
PURG, DCTN6, SLC1A4, RNF40, ATG12, ACTR3B, TMEM231, HECTD2, KRABD2, LTN1, KLF4, ABI2, MRPS6, CNOT2, MINK1, HMGCS2, ZFP30, WDCP, RIMS1, POLR1C, ZNF81, ZNF808, TMEM185B, RIC8A, PPFIA2,
KIF25, CARS2, AIFM1, ATP2B2, PIWIL3, PRPF38B, PHYKPL, WDR37, TRAJ44, SIRT4, COXFA4L3, ID3, RANBP3, SRGAP1, XRCC1, STRIP2, SNX21, EPHA3, ARHGEF1, PTPRR, GXYLT1, C8orf34, LRMDA, CHM, PCSK4,
DCAKD, PLD1, MKRN1, GLB1L2, ZBTB9, VEZT, DSE, ACTR5, SEC24D, UBE3D, RBFOX2, ID2, SLBP, YWHAE, DPPA3, UHRF2, EFHC1, SIDT1, PIGL, PPP1R27, CCDC12, TRIM39, BSG, NUDT6, SMIM8,
HAPLN1, LUC7L2, MLH3, ASPSCR1, SLC16A1, QKI, BTK, STK11, SLCO3A1, FBN3, PPCDC, SLC12A7, PDE4D, RSRP1, POGZ, SRRM2, MNT, SIAE, MCF2L2, ENTREP3, STRN4, MAML2, TBXA2R, ARPC4-TTLL3, MECP2,
FBXW5, CYP4X1, FASTKD5, MEF2C, SLC8A3, FGF11, GNAI1, GDF9, RBKS, SLC25A42, ZNF433, HIKESHI, MRPL51, PLEKHG6, ALOX5, AHCYL2, KRT2, MAGI2, CLTCL1, TK1, ZNF596, TMEM184A, TTLL5, SAMTOR, POP4,
HOMER2, RTL9, SLC12A9, SSUH2, USP34, BEAN1, QTRT1, ZFAT, DNAAF8, CUL7, PDE4B, ZBTB21, WTAP, SASH1, DHX33, LSM14A, RSRC1, CDCA7, RPH3AL, POLR3E, CFAP126, TMX3, LIMA1, TOMM40L, TOR1AIP1,
ARHGAP9, ZNF211, PPM1B, KDM3A, ADNP, ZNF148, ELMOD3, NEFM, VTI1A, CCDC8, FBXO4, ZNF75A, DNASE1, NMRAL1, MTMR12, DISP2, ERF
